JHY (Homo sapiens): relations recorded in MSigDB transcription factor motif sets

JHY has its expression controlled by FOXO4; LHX3; VSX1.